Neuron, Inner Ear
Mus musculus, CellMarker 2.0

Cell Ontology: CL:0000540
Papers: Comprehensive transcriptome analysis of cochlear spiral ganglion neurons at multiple ages. eLife 2020 (PMID 31913118)
Tissue: Inner Ear
Condition: normal

Marker genes (1):
- Mafb (MAF bZIP transcription factor B): experiment (PMID 31913118)
